Protruding Tongue (MP:0009908)
Mus musculus, Enrichr library KOMP2 Mouse Phenotypes 2022

Set type: genes associated with a phenotype
Resource: https://www.mousephenotype.org/

Genes (12):
- Axin2 (axin 2)
- Col11a1 (collagen, type XI, alpha 1)
- Papss2 (3'-phosphoadenosine 5'-phosphosulfate synthase 2)
- Rcn3 (reticulocalbin 3, EF-hand calcium binding domain)
- Shroom3 (shroom family member 3)
- Slc25a1 (solute carrier family 25 (mitochondrial carrier, citrate transporter), member 1)
- Slc26a2 (solute carrier family 26 (sulfate transporter), member 2)
- Slc35d1 (solute carrier family 35 (UDP-glucuronic acid/UDP-N-acetylgalactosamine dual transporter), member D1)
- Strada (STE20-related kinase adaptor alpha)
- Tmem209 (transmembrane protein 209)
- Ubn2 (ubinuclein 2)
- Vps4a (vacuolar protein sorting 4A)
